# mammary gland alveolus development

Organism: Homo sapiens
Source: miEAA, miRPathDB GO Biological process mature

microRNAs (21):
hsa-miR-106b-3p, hsa-miR-138-5p, hsa-miR-145-5p, hsa-miR-146a-5p, hsa-miR-18a-5p, hsa-miR-18b-5p, hsa-miR-199a-3p, hsa-miR-199a-5p, hsa-miR-19a-3p, hsa-miR-200a-3p, hsa-miR-200c-3p, hsa-miR-205-5p, hsa-miR-206, hsa-miR-22-3p, hsa-miR-424-5p, hsa-miR-429, hsa-miR-494-3p, hsa-miR-503-5p, hsa-miR-576-3p, hsa-miR-6875-5p, hsa-miR-9-5p
